# gon_herm_prsh_A

Organism: Caenorhabditis elegans
Source: WormBase anatomy annotations

Anterior epithelial sheaths of proximal arms, have muscle fibers

Genes expressed here (1):
- lin-12 (lin-12/Notch intracellular domain): WBPaper00002277

Identifier: WBbt:0004496
Parent terms: is a gon herm prsh A
